Gene list: TNNI3
Species: Homo sapiens
Database: Harmonizome dataset Pathway Commons Protein-Protein Interactions
Description: troponin I type 3 (cardiac). Troponin I (TnI), along with troponin T (TnT) and troponin C (TnC), is one of 3 subunits that form the troponin complex of the thin filaments of striated muscle. TnI is the inhibitory subunit; blocking actin-myosin interactions and thereby mediating striated muscle relaxation. The TnI subfamily contains three genes: TnI-skeletal-fast-twitch, TnI-skeletal-slow-twitch, and TnI-cardiac. This gene encodes the TnI-cardiac protein and is exclusively expressed in cardiac muscle tissues. Mutations in this gene cause familial hypertrophic cardiomyopathy type 7 (CMH7) and familial restrictive cardiomyopathy (RCM). [provided by RefSeq, Jul 2008] (NCBI Entrez Gene Database, 7137)
Link: http://www.ncbi.nlm.nih.gov/gene/7137
Set type: interacting protein
Association: protein-protein associations from low-throughput or high-throughput protein-protein interaction data
Measurement: association by data aggregation

Genes (89):
- ACTA1 (actin alpha 1, skeletal muscle)
- ATP2B1 (ATPase plasma membrane Ca2+ transporting 1)
- ATP2B2 (ATPase plasma membrane Ca2+ transporting 2)
- ATP2B3 (ATPase plasma membrane Ca2+ transporting 3)
- ATP2B4 (ATPase plasma membrane Ca2+ transporting 4)
- CACNA1A (calcium voltage-gated channel subunit alpha1 A)
- CACNA1B (calcium voltage-gated channel subunit alpha1 B)
- CACNA1C (calcium voltage-gated channel subunit alpha1 C)
- CACNA1D (calcium voltage-gated channel subunit alpha1 D)
- CACNA1E (calcium voltage-gated channel subunit alpha1 E)
- CACNA2D2 (calcium voltage-gated channel auxiliary subunit alpha2delta 2)
- CACNA2D3 (calcium voltage-gated channel auxiliary subunit alpha2delta 3)
- CACNB1 (calcium voltage-gated channel auxiliary subunit beta 1)
- CACNB2 (calcium voltage-gated channel auxiliary subunit beta 2)
- CACNB3 (calcium voltage-gated channel auxiliary subunit beta 3)
- CACNB4 (calcium voltage-gated channel auxiliary subunit beta 4)
- CACNG2 (calcium voltage-gated channel auxiliary subunit gamma 2)
- CACNG4 (calcium voltage-gated channel auxiliary subunit gamma 4)
- CALM1 (calmodulin 1)
- CATSPER1 (cation channel sperm associated 1)
- CATSPER2 (cation channel sperm associated 2)
- CATSPER3 (cation channel sperm associated 3)
- CATSPER4 (cation channel sperm associated 4)
- CATSPERB (catsper channel auxiliary subunit beta)
- CATSPERD (catsper channel auxiliary subunit delta)
- CATSPERG (catsper channel auxiliary subunit gamma)
- CLIC2 (CLIC family member 2)
- CNGA1 (cyclic nucleotide gated channel subunit alpha 1)
- CNGB1 (cyclic nucleotide gated channel subunit beta 1)
- FKBP1B (FKBP prolyl isomerase 1B)
- HTR3A (5-hydroxytryptamine receptor 3A)
- HTR3B (5-hydroxytryptamine receptor 3B)
- HTR3C (5-hydroxytryptamine receptor 3C)
- HTR3D (5-hydroxytryptamine receptor 3D)
- ITPR1 (inositol 1,4,5-trisphosphate receptor type 1)
- ITPR2 (inositol 1,4,5-trisphosphate receptor type 2)
- ITPR3 (inositol 1,4,5-trisphosphate receptor type 3)
- LYST (lysosomal trafficking regulator)
- MCOLN1 (mucolipin TRP cation channel 1)
- MCOLN2 (mucolipin TRP cation channel 2)
- MCOLN3 (mucolipin TRP cation channel 3)
- ORAI1 (ORAI calcium release-activated calcium modulator 1)
- P2RX1 (purinergic receptor P2X 1)
- PAPPA (pappalysin 1)
- PKD2 (polycystin 2, transient receptor potential cation channel)
- PKD2L1 (polycystin 2 like 1, transient receptor potential cation channel)
- PRKAA1 (protein kinase AMP-activated catalytic subunit alpha 1)
- PRKACA (protein kinase cAMP-activated catalytic subunit alpha)
- PRKCA (protein kinase C alpha)
- PRKCD (protein kinase C delta)
- PRKCE (protein kinase C epsilon)
- PSMC5 (proteasome 26S subunit, ATPase 5)
- RCAN3 (regulator of calcineurin 3)
- RYR1 (ryanodine receptor 1)
- RYR2 (ryanodine receptor 2)
- RYR3 (ryanodine receptor 3)
- SMURF2 (SMAD specific E3 ubiquitin protein ligase 2)
- SRI (sorcin)
- STIM1 (stromal interaction molecule 1)
- STK4 (serine/threonine kinase 4)
- TNNC1 (troponin C1, slow skeletal and cardiac type)
- TNNI3K (TNNI3 interacting kinase)
- TNNT1 (troponin T1, slow skeletal type)
- TNNT2 (troponin T2, cardiac type)
- TPCN1 (two pore segment channel 1)
- TPCN2 (two pore segment channel 2)
- TRDN (triadin)
- TRIM21 (tripartite motif containing 21)
- TRIM63 (tripartite motif containing 63)
- TRPA1 (transient receptor potential cation channel subfamily A member 1)
- TRPC1 (transient receptor potential cation channel subfamily C member 1)
- TRPC3 (transient receptor potential cation channel subfamily C member 3)
- TRPC4 (transient receptor potential cation channel subfamily C member 4)
- TRPC4AP (transient receptor potential cation channel subfamily C member 4 associated protein)
- TRPC5 (transient receptor potential cation channel subfamily C member 5)
- TRPC6 (transient receptor potential cation channel subfamily C member 6)
- TRPC7 (transient receptor potential cation channel subfamily C member 7)
- TRPM1 (transient receptor potential cation channel subfamily M member 1)
- TRPM2 (transient receptor potential cation channel subfamily M member 2)
- TRPM3 (transient receptor potential cation channel subfamily M member 3)
- TRPM6 (transient receptor potential cation channel subfamily M member 6)
- TRPM7 (transient receptor potential cation channel subfamily M member 7)
- TRPM8 (transient receptor potential cation channel subfamily M member 8)
- TRPV1 (transient receptor potential cation channel subfamily V member 1)
- TRPV2 (transient receptor potential cation channel subfamily V member 2)
- TRPV3 (transient receptor potential cation channel subfamily V member 3)
- TRPV4 (transient receptor potential cation channel subfamily V member 4)
- TRPV5 (transient receptor potential cation channel subfamily V member 5)
- TRPV6 (transient receptor potential cation channel subfamily V member 6)
